Organism: Candida albicans SC5314
Source: Gene Ontology annotations
Aspect: molecular function
Evidence codes: IEA electronic annotation; IGI genetic interaction

Genes annotated directly (3):
- CAALFM_CR06690CA (2',3'-cyclic-nucleotide 3'-phosphodiesterase): enables, IEA
- PDE1: enables, IGI with SGD:S000003217 PMID:8075796
- PDE2: enables, IGI with SGD:S000005887 PMID:14523128

GO term: cyclic-nucleotide phosphodiesterase activity
Catalysis of the reaction: a nucleoside cyclic phosphate + H2O = a nucleoside phosphate.
Identifier: GO:0004112
Parent terms: is a phosphoric diester hydrolase activity
Child terms with annotated genes: 2',3'-cyclic-nucleotide 3'-phosphodiesterase activity (1); 3',5'-cyclic-nucleotide phosphodiesterase activity (2)
